# Benzo[e]pyrene CTD 00001247

Organism: Homo sapiens
Source: Enrichr library DSigDB
Set type: genes related to a drug: targets, kinase assay hits, perturbation signatures and literature links
Resource: http://tanlab.ucdenver.edu/DSigDB/DSigDBv1.0/

Genes (15):
NFE2L2, CASP7, CASP8, AR, CASP12, HSD17B10, ABL1, PPARG, RIN1, ABCB1, CASP3, NR3C1, CASP9, TNF, AHR
